Organism: Homo sapiens
Source: Harmonizome

sensory perception of sweet taste: CALHM1, GNAT3, ITPR3, REEP2, TAS1R2, TAS1R3
  The series of events required to receive a sweet taste stimulus, convert it to a molecular signal, and recognize and characterize the signal. This is a neurological process. (Gene Ontology, GO_0050916)
regulation of monophenol monooxygenase activity: CDH3
  Any process that modulates the activity of the enzyme monophenol monooxygenase. Monophenol monooxygenase catalyzes the reaction: L-tyrosine + L-DOPA + O2 = L-DOPA + DOPAquinone + H2O. (Gene Ontology, GO_0032771)
sperm competition: EDDM3A
  Any process that contributes to the success of sperm fertilization in multiply-mated females. (Gene Ontology, GO_0046692)
frontal suture morphogenesis: GLI3, MSX2, TGFB1, TGFB3
  The process in which the frontal suture is generated and organized. (Gene Ontology, GO_0060364)
coenzyme a transport: SLC25A17, SLC25A42
  The directed movement of coenzyme A into, out of or within a cell, or between cells, by means of some agent such as a transporter or pore. Coenzyme A, 3'-phosphoadenosine-(5')diphospho(4')pantatheine, is an acyl carrier in many acylation and acyl-transfer reactions in which the intermediate is a thiol ester. (Gene Ontology, GO_0015880)
regulation of root morphogenesis: GAL
  Any process that modulates the frequency, rate or extent of root morphogenesis. (Gene Ontology, GO_2000067)
regulation of mechanoreceptor differentiation: ATOH1, DLL1, HES1, HES5, HEY2
  Any process that modulates the frequency, rate or extent of mechanoreceptor differentiation. (Gene Ontology, GO_0045631)
vascular transport: GJA1
  The directed movement of substances, into, out of or within a cell, either in a vascular tissue or in the vascular membrane. (Gene Ontology, GO_0010232)
interleukin-1 production: CASP1, IL1B, MR1, NLRP3, PYCARD, TNFAIP8
  The appearance of interleukin-1 due to biosynthesis or secretion following a cellular stimulus, resulting in an increase in its intracellular or extracellular levels. (Gene Ontology, GO_0032612)
hindgut morphogenesis: GLI2, GLI3, SHH, WNT5A
  The process in which the anatomical structures of the hindgut are generated and organized. (Gene Ontology, GO_0007442)
oligosaccharide-lipid intermediate biosynthetic process: ALG6, ALG8
  The chemical reactions and pathways resulting in the formation of an oligosaccharide-lipid intermediate, such as a molecule of dolichol-P-man or dolicol-P-Glc used in N-linked glycosylation. (Gene Ontology, GO_0006490)
signal clustering: SEMA5A
  Grouping of multiple copies of a signal at a cellular location. May promote receptor clustering and alter the signal transduction response. (Gene Ontology, GO_1990256)
heart formation: BMPR1A, IFT88, SOX17
  The developmental process pertaining to the initial formation of the heart from unspecified parts. This process begins with the specific processes that contribute to the appearance of the heart field and the arrival of cardiac neural crest to the heart region. The process ends when the structural rudiment is recognizable. (Gene Ontology, GO_0060914)
resolution of recombination intermediates: GEN1, XRCC3
  The cleavage and rejoining of intermediates, such as Holliday junctions, formed during DNA recombination to produce two intact molecules in which genetic material has been exchanged. (Gene Ontology, GO_0071139)
synaptic vesicle clustering: NLGN1, SYNDIG1
  The process that results in grouping synaptic vesicles, prior to release, at a specialized patch of the presynaptic membrane referred to as the active zone. (Gene Ontology, GO_0097091)
apolipoprotein a-i-mediated signaling pathway: ABCA1, ABCA7, ITGAV, ITGB3, RHOA
  A series of molecular signals initiated by the binding of apolipoprotein A-I to a receptor on the surface of a cell, and ending with regulation of a downstream cellular process, e.g. transcription. (Gene Ontology, GO_0038027)
tubulin deacetylation: HDAC6, SIRT2
  The removal of an acetyl group from tubulin. An acetyl group is CH3CO-, derived from acetic [ethanoic] acid. (Gene Ontology, GO_0090042)
renal vesicle formation: CTNNB1, WNT4
  The developmental process pertaining to the initial formation of the renal vesicle from condensed mesenchymal cells. The renal vesicle is the primordial structure of the nephron epithelium, and is formed by the condensation of mesenchymal cells. (Gene Ontology, GO_0072033)
detection of triacyl bacterial lipopeptide: TLR1, TLR2
  The series of events in which a triacylated bacterial lipoprotein stimulus is received by a cell and converted into a molecular signal. Triacylated bacterial lipoproteins are lipopeptides of bacterial origin containing a nonprotein moiety consisting of three acyl groups. (Gene Ontology, GO_0042495)
ureter maturation: ALDH1A2, GATA3, PAX2, RET
  A developmental process, independent of morphogenetic (shape) change, that is required for the ureter to attain its fully functional state. The ureter is a muscular tube that transports urine from the kidney to the urinary bladder or from the Malpighian tubule to the hindgut. (Gene Ontology, GO_0035799)
granzyme-mediated apoptotic signaling pathway: BNIP3, GZMB, LAMP1, SRGN, UBE4B
  A series of molecular signals induced by granzymes which triggers the apoptotic death of a cell. The pathway starts with reception of a granzyme signal, and ends when the execution phase of apoptosis is triggered. Granzymes are serine proteases that are secreted by cytotoxic T cells and natural killer cells to induce apoptosis in target cells. (Gene Ontology, GO_0008626)
positive regulation of synaptic transmission, cholinergic: IFNG, LAMA2, TAC1, TACR1, UTS2
  Any process that activates, maintains or increases the frequency, rate or extent of cholinergic synaptic transmission, the process of communication from a neuron to another neuron across a synapse using the neurotransmitter acetylcholine. (Gene Ontology, GO_0032224)
ornithine transport: SLC25A15, SLC7A2
  The directed movement of ornithine, 2,5-diaminopentanoic acid, into, out of or within a cell, or between cells, by means of some agent such as a transporter or pore. (Gene Ontology, GO_0015822)
cellular response to trichostatin a: MEF2C
  Any process that results in a change in state or activity of a cell (in terms of movement, secretion, enzyme production, gene expression, etc.) as a result of a trichostatin A stimulus. (Gene Ontology, GO_0035984)
spermine transport: TAF7
  The directed movement of spermine, N,N-bis(3-aminopropyl)-1,4-diaminobutane, a polyamine formed by the transfer of a propylamine group from decarboxylated S-adenosylmethionine to spermidine, into, out of or within a cell, or between cells, by means of some agent such as a transporter or pore. (Gene Ontology, GO_0000296)
liver regeneration: CEBPB, CPB2, PTPN3, UCP2
  The regrowth of lost or destroyed liver. (Gene Ontology, GO_0097421)
male meiosis chromosome separation: M1AP
  The process in which paired chromosomes are physically detached from each other during male meiosis. (Gene Ontology, GO_0051308)
regulation of gap junction assembly: ACE, ACE2, AGT, CAV1
  Any process that modulates the frequency, rate or extent of gap junction assembly. (Gene Ontology, GO_1903596)
response to interleukin-15: ACSL4, JAK3, STAT5B
  Any process that results in a change in state or activity of a cell or an organism (in terms of movement, secretion, enzyme production, gene expression, etc.) as a result of an interleukin-15 stimulus. (Gene Ontology, GO_0070672)
ganglioside catabolic process: GM2A, HEXB, NEU2, NEU3, NEU4
  The chemical reactions and pathways resulting in the breakdown of ganglioside, a ceramide oligosaccharide carrying, in addition to other sugar residues, one or more sialic residues. (Gene Ontology, GO_0006689)

Collection: GO Biological Process Annotations 2015
